hereditary sensory and autonomic neuropathy type 1
Homo sapiens, Alliance of Genome Resources disease annotations

A hereditary sensory and autonomic neuropathy characterized by slowly progressing, prominent, predominantly distal sensory loss and autonomic disturbances with juvenile or adult onset and autosomal dominant inheritance.

Identifier: DOID:0070162
Synonyms: hereditary sensory and autonomic neuropathy type I; hereditary sensory neuropathy type 1; hereditary sensory neuropathy type I; HSAN1; HSN1
Parent terms: is a hereditary sensory and autonomic neuropathy; is a autosomal dominant disease
Child terms with annotated genes: hereditary sensory and autonomic neuropathy type 1A (1); hereditary sensory neuropathy type 1F (1); hereditary sensory neuropathy type 1D (1); hereditary sensory and autonomic neuropathy type 1C (1); hereditary sensory neuropathy type 1E (1)
Evidence codes: IEA electronic annotation

Associated genes (3):
- SPTLC1 (serine palmitoyltransferase long chain base subunit 1): implicated via orthology, IEA based on Spt-I (Dme)
- SPTLC2 (serine palmitoyltransferase long chain base subunit 2): implicated via orthology, IEA based on lace (Dme)
- SPTLC3 (serine palmitoyltransferase long chain base subunit 3): implicated via orthology, IEA based on lace (Dme)

Further genes annotated to more specific terms (3):
ATL1, ATL3, DNMT1
